ZNF420 (zinc finger protein 420)
Homo sapiens, ChEA3 tissue library, endocrine glands

Content: genes co-expressed with the factor in samples of this tissue

Co-expressed genes (300):
RNGTT, LEMD3, ANKHD1, ZNF823, ZNF700, SRPK2, MYNN, ZNF146, SOS2, PRKAG2, ZNF256, ELOVL7, RP11-507K12.1, ARRDC3, ZNF852, KLHL11, LARP1B, ZNF730, ZNF484, ZNF282, HDX, ANKRD17, RBL1, ATG4A, CHD8,
ZNF627, EIF4EP1, TRIM9, AMD1, DOK6, ZNF398, GPR3, ZNF441, ZBTB11, SOCS4, CCDC136, ZNF324, EXT2, ZNF136, HBP1, SLC41A2, HECTD2, MFAP3, SDCBP, ARHGAP5, ZNF625-ZNF20, NCR3LG1, PLEKHF2, MKLN1, LAMP2,
CXADR, MKRN2, RCOR1, SYNJ1, DBF4P1, ZNF622, PSEN1, MCM7, CDH24, RALGAPA1P1, FUBP1, REV3L, AKAP9, ATF6, SCYL2, RBBP5, BAZ1B, SMURF1, NT5C3A, MAGEA12, TYW1B, ARFIP1, USP37, RP4-814D15.1, KRT18P54,
LMTK2, GPNMB, B3GNT2, PPP1R12A, PTGS2, FAM111B, NUP133, PNP, ZNF410, GREB1L, ZNF35, NFYA, HTRA2, SENP1, ZXDA, SLC39A14, RPS6KA3, RRAGD, NAA50, RP11-1070B7.2, GDAP1, RP11-330M2.4, MTPN, ZFYVE1, ZBTB10,
LIN54, RPRD1B, ZNF446, DDX20, CELF1, CTDSPL2, DYRK3, EZH2, BAG4, YWHAG, SEPTIN7P6, GNG12, ARMCX5, UMAD1, KPNA4, RP11-272L13.4, PCSK1, SART3, C10orf90, HACD2, NUP58, TWSG1, CYCS, NUFIP2, ZNF887P,
RAB8B, ZNF184, CDKN2AIP, STAG2, MYH13, RP11-959I15.1, YES1, HBS1L, GS1-165B14.2, MAGEC2, IFRD1, ZNF680P1, MTND4P32, AC073091.2, ZNF649, ATP6V1A, FRYL, ANP32CP, FERMT2, TMEM38B, SUCLA2P2, GPD2, RRN3, AC004951.5, CDC25A,
PRPF39, RP11-950K24.2, TIPARP, SPAG9, SLC25A17, MAGEA1, RP11-30H9.1, SLC19A2, KCNQ4, XRCC2, CRYZP1, PTAR1, SYT1, FBXO33, STX19, CXCL2, CAP1, AFTPH, CLCN5, ZNF473, CSAG1, BRAP, ZHX1-C8orf76, RP3-407E4.4, ZNF565,
ZSCAN20, KLF10, MDFIC, RP11-259G18.2, SHOX2, RBM24, ZNF654, SLC6A8, THOC2, MASTL, ZNF155, PNRC2, GAPVD1, M6PR, PWWP2A, RBM15, RBBP4, RAD17P2, DNAJA2, ARRDC4, CHD1, AP3M2, VCX3B, KLHDC10, HDGFL1,
MOB1A, RP11-272L13.2, PTGER2, VMA21, TET1P1, BRAF, RP11-225N10.3, RNF17, MAGEA2B, ATAD2, ADCY1, DPY19L2P3, CTBP2P8, ELL, RP11-673E1.3, KLHL18, AP3B1, DTL, CPD, USP1, TFRC, CTD-2583A14.10, ZNF433, ZNF800, AC004980.10,
RP11-39C10.1, TOP3A, MAGEA9B, HOXA11, ZSCAN21, ARL5B, LTN1, RP11-320L11.2, OTOGL, STRIP2, HNRNPA1P29, HCFC2, USP24, ZNF367, ZNF143, TCF12, TRAPPC10, OR7E38P, CRLF3, NPAT, CTD-2192J16.20, ZNF138, CD70, RYKP1, SLK,
RPL23AP30, CTD-2561J22.2, SGPP1, USP12, PANK3, PVR, NAMPTP1, PTBP3, RPSAP13, NDUFB8P1, CTD-2006C1.10, ADAM20, VCX3A, DUTP2, EGFL6, PAGE2, ULBP3, NUP153, NXT2, ZBTB34, CTTNBP2, TLCD4, PCMT1, LSG1, LCORL,
CNTRL, H4C14, CEND1, RP11-114M5.1, SAR1A, ARL13B, RBBP8, SLC9A6, PLEKHA8, ANKRD27, PHB1P12, ZNF443, AHR, MMGT1, VGF, RP11-1070B7.3, ZNF44, MAPKAPK2, YWHAZ, PABPC1P1, XKR6, RBM33, COPS3, OR2L1P, PHTF2
